MicroRNA MIR302 family (MIR302)
Homo sapiens, HGNC gene groups

References: PMID:18710938, PMID:21490602, PMID:19386261.

Identifier: HGNC group 1764
Parent terms: subgroup of MicroRNAs (MIR)

Members (5):
MIR302A, MIR302B, MIR302C, MIR302D, MIR302F
